GO term: RNA polymerase III general transcription initiation factor activity
Species: Aspergillus nidulans FGSC A4
Database: Gene Ontology annotations
Description: A general transcription initiation factor activity that contributes to transcription start site selection and transcription initiation of genes transcribed by RNA polymerase III. Factors required for RNA polymerase III transcription initiation include TFIIIA, TFIIIB and TFIIIC. RNA polymerase III transcribes genes encoding short RNAs, including tRNAs, 5S rRNA, U6 snRNA, the short ncRNA component of RNases P, the mitochondrial RNA processing (MRP) RNA, the signal recognition particle SRP RNA, and in higher eukaryotes a number of micro and other small RNAs, though there is some variability across species as to whether a given small noncoding RNA is transcribed by RNA polymerase II or RNA polymerase III.
Identifier: GO:0000995
Synonyms: RNA polymerase III general initiation factor activity
Parent terms: is a general transcription initiation factor activity
Aspect: molecular function
Evidence codes: IBA biological aspect of ancestor; IEA electronic annotation

Genes annotated directly (1):
- ANIA_06575 (transcription factor TFIIIB subunit BDP1): enables, IEA

Genes annotated directly: enables, IBA (5):
- ANIA_04949 (transcription factor TFIIIC subunit TFC6)
- ANIA_03116 (transcription factor TFIIIB subunit BRF1)
- ANIA_00407 (uncharacterized protein)
- ANIA_07997 (transcription factor TFIIIC subunit TFC1)
- ANIA_07342 (putative TFIIIC transcription initiation factor complex subunits Tfc3)
